HULC complex
Macaca mulatta, Gene Ontology annotations

A ubiquitin ligase complex that contains two RING finger proteins, which have ubiquitin ligase activity, in addition to a protein with ubiquitin-conjugating enzyme activity; catalyzes the ubiquitination of histone H2B at lysine 119 (or the equivalent residue). In Schizosaccharomyces the subunits are Rhp6, Shf1, Brl2/Rfp1 and Brl1/Rfp2.

Identifier: GO:0033503
Parent terms: is a ubiquitin ligase complex; is a ubiquitin conjugating enzyme complex; part of chromatin
Aspect: cellular component
Evidence codes: IBA biological aspect of ancestor; IEA electronic annotation

Genes annotated directly (4):
- RNF20 (ring finger protein 20): part of, IEA; IBA
- RNF40 (ring finger protein 40): part of, IEA; IBA
- UBE2A (ubiquitin conjugating enzyme E2 A): part of, IBA; IEA
- UBE2B (ubiquitin conjugating enzyme E2 B): part of, IEA; IBA
